Gene list: extraosseous chondrosarcoma
Species: Homo sapiens
Database: Harmonizome dataset DISEASES Text-mining Gene-Disease Association Evidence Scores
Description: A chondrosarcoma that is located_in exclusively soft tissue. (Human Disease Ontology, DOID_4549)
Set type: disease
Association: gene-disease associations from automated text-mining of biomedical literature
Measurement: association by text-mining

Genes (69):
NR4A3, EWSR1, TAF15, TCF12, TFG, CREB3L2, ENO2, ZFTA, FUS, NPM3, SYP, MRTFB, DNER, DDIT3, SIX3, SS18, S100P, FLI1, TSN, SMARCB1, OGA, PLAGL1, TGFBR3, CHGA, NKX2-2,
KRT6A, AGO2, NDRG2, CLCN3, PLAG1, ETV1, KITLG, KRT8, NR4A1, SSX1, NAPSA, GFAP, MTAP, PIN1, CD99, PPARGC1A, FGF8, CD34, TOP2A, PAX7, NEFH, E2F3, CREB1, TBP, NCAM1,
ACTA1, SOX10, CHEK2, LGALS4, HBA1, HBA2, CALD1, NR0B1, MYH11, WT1, PAX3, IDH1, CYP1A2, FASN, MKI67, IDH2, CD4, DKK1, GPC3
